Organism: Homo sapiens
Source: Human Reference Atlas ASCT+B tables
Organ: large intestine
References: PMID:32814826 PMCID:PMC7438495; https://doi.org/10.1038/s42003-020-01181-z

Gene markers (1):
keratin 20

Protein markers (1):
- keratin 20

Cell type: transient amplifying cell, large intestine
Located in: epithelium
